Organism: Rattus norvegicus
Source: Gene Ontology annotations
Aspect: molecular function
Evidence codes: IEA electronic annotation; ISO sequence orthology; ISS sequence or structural similarity

Genes annotated directly (2):
- Flad1 (flavin adenine dinucleotide synthetase 1): enables, IEA; ISS; ISO
- Nudt6 (nudix hydrolase 6): enables, IEA; ISS; ISO

GO term: FAD diphosphatase activity
Catalysis of the reaction: FAD + H2O = AMP + FMN.
Identifier: GO:0047884
Synonyms: FAD pyrophosphatase activity; FAD pyrophosphohydrolase activity
Parent terms: is a dinucleotide phosphatase activity
